# positive regulation of natural killer cell degranulation (GO:0043323)

Organism: Homo sapiens
Source: miEAA, GO Annotations indirect mature

microRNAs (56):
- hsa-miR-101-3p
- hsa-miR-106b-5p
- hsa-miR-122-5p
- hsa-miR-1227-3p
- hsa-miR-1343-5p
- hsa-miR-144-3p
- hsa-miR-145-5p
- hsa-miR-155-5p
- hsa-miR-17-5p
- hsa-miR-186-5p
- hsa-miR-20a-5p
- hsa-miR-20b-5p
- hsa-miR-23a-3p
- hsa-miR-23a-5p
- hsa-miR-2681-3p
- hsa-miR-2681-5p
- hsa-miR-26b-5p
- hsa-miR-27a-3p
- hsa-miR-27b-3p
- hsa-miR-3133
- hsa-miR-3194-5p
- hsa-miR-324-3p
- hsa-miR-335-5p
- hsa-miR-3675-5p
- hsa-miR-378a-3p
- hsa-miR-379-3p
- hsa-miR-3927-5p
- hsa-miR-3945
- hsa-miR-411-3p
- hsa-miR-421
- hsa-miR-4300
- hsa-miR-4310
- hsa-miR-4487
- hsa-miR-4709-5p
- hsa-miR-4744
- hsa-miR-484
- hsa-miR-486-3p
- hsa-miR-513a-5p
- hsa-miR-519d-3p
- hsa-miR-545-5p
- hsa-miR-5591-5p
- hsa-miR-5681a
- hsa-miR-576-3p
- hsa-miR-582-5p
- hsa-miR-615-3p
- hsa-miR-622
- hsa-miR-652-3p
- hsa-miR-6726-5p
- hsa-miR-6849-3p
- hsa-miR-6858-3p
- hsa-miR-7151-5p
- hsa-miR-7157-5p
- hsa-miR-920
- hsa-miR-93-5p
- hsa-miR-939-5p
- hsa-miR-96-3p
